Relations of Homo sapiens ATPAF2 in MSigDB transcription factor motif sets, through Pathway Commons

ATPAF2 has its expression controlled by RORA; SPI1.